# MutSalpha complex

Organism: Xenopus tropicalis
Source: Gene Ontology annotations
Aspect: cellular component
Evidence codes: IBA biological aspect of ancestor; IEA electronic annotation

A heterodimer involved in the recognition and repair of base-base and small insertion/deletion mismatches. In human the complex consists of two subunits, MSH2 and MSH6.

Genes annotated directly (2):
- msh2 (mutS homolog 2): part of, IEA; IBA
- msh6 (mutS homolog 6): part of, IBA

Identifier: GO:0032301
Synonyms: MSH2/MSH6 complex
Parent terms: is a mismatch repair complex; is a nuclear protein-containing complex
